Organism: Homo sapiens
Source: Harmonizome dataset GO Molecular Function Annotations 2023
Set type: molecular function
Association: gene-molecular function associations from curated gene annotations
Measurement: association by literature curation

Genes (7):
GUCA1A, GUCA1B, GUCA1C, GUCA2A, GUCA2B, NCS1, RCVRN

Set: guanylate cyclase activator activity
Increases the activity of guanylate cyclase. (Gene Ontology, GO_0030250)
Link: http://amigo.geneontology.org/amigo/term/GO:0030250
